Disease: autosomal dominant nonsyndromic deafness 34
Species: Rattus norvegicus
Database: Rat Genome Database disease ontology annotations
Description: An autosomal dominant nonsyndromic deafness that has material basis in heterozygous mutation in the NLRP3 gene on chromosome 1q44.
Identifier: DOID:0080270
Synonyms: autosomal dominant deafness 34 with or without inflammation; DFNA34
Parent terms: is a autosomal dominant nonsyndromic deafness
Evidence codes: ISO sequence orthology

Genes annotated directly (1):
- Nlrp3 (NLR family, pyrin domain containing 3): ISO from OMIM; ISO from ClinVar PMID:11687797
